# Kdm4a

Organism: Mus musculus
Source: miEAA, miRTarBase mature

microRNAs (2):
- mmu-miR-3097-5p
- mmu-miR-342-3p
